TMCO5A (Homo sapiens): relations recorded in curated interaction databases

TMCO5A interacts with BET1 (IntAct/BioGRID) [PMID 32296183]; C1orf216 (IntAct/BioGRID) [PMID 32296183]; GOSR2 (IntAct/BioGRID) [PMID 32296183]; PRH1 (BioGRID) [PMID 32296183]; PRH2 (BioGRID) [PMID 32296183]; TMEM60 (IntAct/BioGRID) [PMID 32296183]; TSPAN18 (BioGRID) [PMID 32296183]; VAMP5 (IntAct/BioGRID) [PMID 32296183]; WDR12 (IntAct/BioGRID) [PMID 30021884].